# response to UV-A

Organism: Sus scrofa
Source: Gene Ontology annotations
Aspect: biological process
Evidence codes: IEA electronic annotation

Any process that results in a change in state or activity of a cell or an organism (in terms of movement, secretion, enzyme production, gene expression, etc.) as a result of a UV-A radiation stimulus. UV-A radiation (UV-A light) spans the wavelengths 315 to 400 nm.

Genes annotated directly (1):
- CCND1 (cyclin D1): involved in, IEA

Further genes annotated to more specific terms (8):
- PPID (peptidylprolyl isomerase D)
- MMP2 (matrix metallopeptidase 2)
- OPN1SW (opsin 1, short wave sensitive)
- MMP3 (matrix metallopeptidase 3)
- TIMP1 (TIMP metallopeptidase inhibitor 1)
- GDF1 (growth differentiation factor 1)
- MMP9 (matrix metallopeptidase 9)
- MMP1 (matrix metallopeptidase 1)

Identifier: GO:0070141
Synonyms: response to UV-A light stimulus; response to UV-A radiation stimulus; response to UVA light stimulus; response to UVA radiation stimulus
Parent terms: is a response to UV
Child terms with annotated genes: cellular response to UV-A (8)
